ATP-dependent DNA damage sensor activity (GO:0140664)
Mus musculus, miEAA, GO Annotations indirect mature

microRNAs (28):
mmu-miR-1264-3p mmu-miR-181a-5p mmu-miR-181b-5p mmu-miR-181c-5p mmu-miR-181d-5p mmu-miR-1896 mmu-miR-297b-3p mmu-miR-3064-5p mmu-miR-3073a-5p mmu-miR-3085-3p mmu-miR-3110-5p mmu-miR-328-3p mmu-miR-329-3p mmu-miR-337-3p mmu-miR-362-3p mmu-miR-466a-3p mmu-miR-466d-3p mmu-miR-466e-3p mmu-miR-466i-3p mmu-miR-466n-3p mmu-miR-467g mmu-miR-5125 mmu-miR-543-3p mmu-miR-582-3p mmu-miR-669f-3p
mmu-miR-669m-3p mmu-miR-743a-3p mmu-miR-743b-3p
